protein localization to adherens junction (GO:0071896)
Mus musculus, miEAA, GO Annotations indirect mature

microRNAs (21):
mmu-miR-105, mmu-miR-149-5p, mmu-miR-150-5p, mmu-miR-190a-5p, mmu-miR-1971, mmu-miR-1981-5p, mmu-miR-26a-5p, mmu-miR-291a-3p, mmu-miR-294-3p, mmu-miR-295-3p, mmu-miR-302a-3p, mmu-miR-302b-3p, mmu-miR-302d-3p, mmu-miR-3064-5p, mmu-miR-3085-3p, mmu-miR-30e-5p, mmu-miR-3110-5p, mmu-miR-34a-5p, mmu-miR-5125, mmu-miR-5127, mmu-miR-541-5p
